chromatin assembly
Homo sapiens, Harmonizome dataset GO Biological Process Annotations

The assembly of DNA, histone proteins, other associated proteins, and sometimes RNA, into chromatin structure, beginning with the formation of the basic unit, the nucleosome, followed by organization of the nucleosomes into higher order structures, ultimately giving rise to a complex organization of specific domains within the nucleus. (Gene Ontology, GO_0031497)

Link: http://amigo.geneontology.org/amigo/term/GO:0031497
Set type: biological process
Association: gene-biological process associations from curated gene annotations
Measurement: association by literature curation

Genes (23):
BAHD1, BAZ2A, CDAN1, CDKN2A, CENPV, CHAF1A, CHAF1B, CTCF, H1-2, H1-3, H1-4, H1-8, HELLS, HMGA1, HMGA2, M1AP, NOC2L, PAF1, RBBP4, RSF1, SMARCA5, TNRC18, TP53
